GO term: methyl jasmonate esterase activity
Species: Arabidopsis thaliana
Database: Gene Ontology annotations
Description: Catalysis of the reaction: H2O + methyl (-)-jasmonate = H+ + jasmonate + methanol.
Identifier: GO:0080032
Synonyms: jasmonic acid methyl ester esterase activity; MEJA esterase activity; methyl JA esterase activity
Parent terms: is a carboxylic ester hydrolase activity
Aspect: molecular function
Evidence codes: EXP inferred from experiment; IBA biological aspect of ancestor; IDA direct assay; IEA electronic annotation; IMP mutant phenotype

Genes annotated directly (6):
- ACL (acetone-cyanohydrin lyase): enables, EXP PMID:18467465; IDA PMID:18643994; IBA; IEA
- MES1 (methyl esterase 1): enables, IDA PMID:18467465; IBA; IEA
- MES10 (methylesterase): enables, IDA PMID:18467465; IBA; IEA
- MES16 (methyl esterase 16): enables, IDA PMID:18467465; IMP PMID:23723324; IBA; IEA
- MES3 (methyl esterase 3): enables, IDA PMID:18467465; IBA; IEA
- MES9 (methyl esterase 9): enables, IDA PMID:18467465; IBA; IEA

Genes annotated directly: enables, IBA (13):
MES11, MES12, MES13, MES14, MES15, MES17, MES18, MES19, MES4, MES5, MES6, MES7, MES8
